PGLS
Homo sapiens, miEAA, miRTarBase mature

microRNAs (8):
hsa-miR-664b-3p, hsa-miR-4770, hsa-miR-579-3p, hsa-miR-4708-5p, hsa-miR-5002-5p, hsa-miR-526b-5p, hsa-miR-6088, hsa-miR-143-3p
